Phenotype: embryonic lethality between implantation and somite formation
Species: Mus musculus
Database: Mouse Genome Informatics, Mammalian Phenotype annotations of single-gene genotypes
Description: death anytime between the point of implantation and somite formation (Mus: E4.5 to less than E8)
Identifier: MP:0006205
Parent terms: is a embryonic lethality between implantation and placentation
Child terms with annotated genes: embryonic lethality between implantation and somite formation, complete penetrance (324); embryonic lethality between implantation and somite formation, incomplete penetrance (27)
Further genes annotated only to more specific terms: 344

Genes whose perturbation gives this phenotype (10):
- Ndufv2 (NADH:ubiquinone oxidoreductase core subunit V2): Ndufv2<Tn(sb-rtTA)2426A.SB5Ove>/Ndufv2<Tn(sb-rtTA)2426A.SB5Ove>
- Kitl (kit ligand): Kitl<Sl-18H>/Kitl<Sl-18H>
- Wee1 (WEE 1 homolog 1 (S. pombe)): Wee1<Tg(Tyr)2416BOve>/Wee1<Tg(Tyr)2416BOve>
- Ciao3 (cytosolic iron-sulfur assembly component 3): Ciao3<Tg(Tyr)2379G-3bOve>/Ciao3<Tg(Tyr)2379G-3bOve>
- Hgs (HGF-regulated tyrosine kinase substrate): Hgs<Tg(Tyr)2400A-1Ove>/Hgs<Tg(Tyr)2400A-1Ove>
- Mbtps2 (membrane-bound transcription factor peptidase, site 2): Mbtps2<em1Sapo>/Mbtps2<em1Sapo> PMID:37797712; Mbtps2<em1Sapo>/Y PMID:37797712; Mbtps2<em2Sapo>/Y PMID:37797712; 1 more
- Upf3a (UPF3 regulator of nonsense transcripts homolog A (yeast)): Upf3a<tm1.2Wilk>/Upf3a<tm1.2Wilk> PMID:27040500
- Espl1 (extra spindle pole bodies 1, separase): Espl1<Gt(XL058)Byg>/Espl1<Gt(XL058)Byg> PMID:21799785
- Phf5a (PHD finger protein 5A): Phf5a<TgTn(sb-cHS4,Tyr)2323COve>/Phf5a<TgTn(sb-cHS4,Tyr)2323COve>
- Ccdc174 (coiled-coil domain containing 174): Ccdc174<Tg(Tyr)2401AOve>/Ccdc174<Tg(Tyr)2401AOve>
